YTHDC2 (Homo sapiens): relations recorded in MSigDB transcription factor motif sets

YTHDC2 has its expression controlled by ATF2; ATF3; CREB1; JUN; POU2F1.